# Rab geranylgeranyltransferase activity

Organism: Dictyostelium discoideum
Source: Gene Ontology annotations
Aspect: molecular function
Evidence codes: IBA biological aspect of ancestor; IEA electronic annotation; ISS sequence or structural similarity

Catalysis of the reaction: 2 geranylgeranyl diphosphate + protein-cysteine = 2 S-geranylgeranyl-protein + 2 diphosphate. This reaction is the formation of two thioether linkages between the C-1 atom of the geranylgeranyl groups and two cysteine residues within the terminal sequence motifs XXCC, XCXC or CCXX. Known substrates include Ras-related GTPases of a single family and the Rab family.

Genes annotated directly (3):
- rabggta (Rab geranylgeranyltransferase alpha subunit): contributes to, IBA | enables, IEA; ISS
- DDB_G0287077 (hypothetical protein): contributes to, IBA
- rabggtb (Rab geranylgeranyltransferase beta subunit): contributes to, IBA | enables, IEA; ISS

Identifier: GO:0004663
Synonyms: geranylgeranyl-diphosphate,geranylgeranyl-diphosphate:protein-cysteine geranyltransferase activity; GGTase-II activity; GGTaseII activity; protein geranylgeranyltransferase type II activity; Rab-protein geranylgeranyltransferase activity; RabGGTase activity
Parent terms: is a protein geranylgeranyltransferase activity
